Signature: StemCell_Hasselblatt_53genes
Species: Homo sapiens
Database: GeneSigDB
Description: Supplementary Table 1: Gene expression profiling of tumor cells laser microdissected from choroid plexus papillomas
Tissue: Stem Cell
Study organism: Human
Platform: affy_U133A_2
Source paper: PMID 19276370, SuppTable11

Genes (52):
PAM, ACADM, DUSP1, TCTN2, AASDHPPT, SLC30A1, IL6ST, SH3BGRL, TWIST1, CBX5, SAT1, BCLAF1, ANP32B, SFPQ, KL, SF1, GET1, HNRNPH2, TIMP3, ITGB1, ACTG1, TAC1, AJAP1, TRA2A, OBSL1,
ABHD2, TRPM3, SPARCL1, AGBL2, MICU2, CALD1, CDC14B, SEC62, SLC5A3, CACNA1A, CNTNAP2, GABARAPL2, WIF1, NPTN, CLINT1, TMEM47, LMBRD1, HMGB1, SRSF11, PLEKHB2, ADGB, FXR1, ZNF106, ME2, NKTR,
APLP2, CNIH1
